# Dynein light intermediate chains (DYN-LIC)

Organism: Drosophila melanogaster
Source: FlyBase gene groups

Members (2):
- CG3769 (uncharacterized protein)
- Dlic (Dynein light intermediate chain)

Identifier: FBgg0000383
Parent terms: subgroup of Dynein subunits (DYN)
